Organism: Homo sapiens
Source: Probes & Drugs

Targets (22):
- ADSS1 (adenylosuccinate synthase 1): substrate
- ADSS2 (adenylosuccinate synthase 2): substrate
- ALDH1A1 (aldehyde dehydrogenase 1 family member A1): biochemical pActivity 4.72
- ASNS (asparagine synthetase (glutamine-hydrolyzing)): substrate
- BLM (BLM RecQ like helicase): biochemical pActivity 5.45
- CYP1A2 (cytochrome P450 family 1 subfamily A member 2): biochemical pActivity 4.5
- DAPA: biochemical pActivity 4.05
- FFP: biochemical pActivity 4.8
- GRIN1 (glutamate ionotropic receptor NMDA type subunit 1): biochemical pActivity 5.4
- GRIN2A (glutamate ionotropic receptor NMDA type subunit 2A): biochemical pActivity 5.4
- GRIN2B (glutamate ionotropic receptor NMDA type subunit 2B): biochemical pActivity 5.4
- GRIN2C (glutamate ionotropic receptor NMDA type subunit 2C): biochemical pActivity 5.4
- GRIN2D (glutamate ionotropic receptor NMDA type subunit 2D): biochemical pActivity 5.4
- GRIN3A (glutamate ionotropic receptor NMDA type subunit 3A): biochemical pActivity 5.4
- GRIN3B (glutamate ionotropic receptor NMDA type subunit 3B): biochemical pActivity 5.4
- LEF: biochemical pActivity 5.9
- LMNA (lamin A/C): biochemical pActivity 4.45
- PAICS (phosphoribosylaminoimidazole carboxylase and phosphoribosylaminoimidazolesuccinocarboxamide synthase): substrate
- SLC1A1 (solute carrier family 1 member 1): cellular pActivity 4.7
- SLC1A2 (solute carrier family 1 member 2): cellular pActivity 4.49
- SLC1A3 (solute carrier family 1 member 3): cellular pActivity 4.93
- SLC1A6 (solute carrier family 1 member 6): cellular pActivity 4.96

Compound: ASPARTIC ACID
